Organism: Homo sapiens
Source: Harmonizome dataset PFOCR Pathway Figure Associations 2024
Set type: pathway
Association: protein-pathway associations extracted from figures in published literature
Measurement: association by literature curation

Genes (14):
- NRG3 (neuregulin 3)
- EGFR (epidermal growth factor receptor)
- ELK1 (ETS transcription factor ELK1)
- GRB2 (growth factor receptor bound protein 2)
- FOS (Fos proto-oncogene, AP-1 transcription factor subunit)
- BAD (BCL2 associated agonist of cell death)
- NRG2 (neuregulin 2)
- NRG1 (neuregulin 1)
- EGF (epidermal growth factor)
- HBEGF (heparin binding EGF like growth factor)
- TGFA (transforming growth factor alpha)
- JUN (Jun proto-oncogene, AP-1 transcription factor subunit)
- AR (androgen receptor)
- MTOR (mechanistic target of rapamycin kinase)

Gene set: PMC3038194__F1
Therapeutic strategies and mechanisms of tumorigenesis of HER2-overexpressing breast cancer (Pathway Figure Optical Character Recognition, )
Study: PMC3038194
Link: https://pfocr.wikipathways.org/figures/PMC3038194__F1.html
